Gene list: Phenylketonuria
Species: Homo sapiens
Database: Enrichr library Rare Diseases GeneRIF ARCHS4 Predictions
Set type: genes associated with a disease
Resource: https://www.ncbi.nlm.nih.gov/gene/about-generif

Genes (200):
PLA2G12B, HRG, CYP2A6, TMEM176A, AGXT2, APOA2, VTN, HPN, ORM2, NR1H4, A1CF, GOLT1A, ACOX2, F11, HAO1, FMO5, SEC16B, MTND4P20, HABP2, CYP2E1, PCK2, H6PD, BAAT, HNF4A, CYP2C8,
INHBC, MAN1A1, NR1I2, C8A, PC, F7, CYP27A1, HP, ECHDC2, AFM, KNG1, PIPOX, CFB, AGXT, ADH6, CYP4A11, C8B, A2M, SLC28A1, ITIH3, SEPHS2, GATM, SLC22A7, AGFG2, APCS,
ASGR1, AHSG, TF, CES1, MTARC2, ANG, SERPINF1, C4BPA, UGT2B15, EHHADH, RP11-407N17.3, TMEM176B, SLC38A3, AKR1C4, PROC, CFI, ASGR2, MAT1A, ARG1, RP11-903H12.5, TM4SF5, CYP2J2, PCK1, CYP2C18, F2,
CFHR5, POR, CYP2D6, SLC38A4, FGA, MLXIPL, RNF128, G6PC1, FGB, ACSM2A, CFHR2, F5, ABCB4, SERPINA7, SCP2, HPR, RBP5, FGL1, PRODH2, ALDH1L1, ITIH2, ABCG8, APOC4-APOC2, TMT1A, PLG,
RGN, ACAA1, SLC22A1, PAH, GLYCTK, UGT1A4, TMPRSS6, F9, SERPINC1, SERPINA5, APOC1, ADH4, CRYL1, C1orf115, GPT, ACSM2B, SERPINA11, UGT2B10, HPX, HGD, EPHX1, OTC, F13B, C4B, ADH1C,
CYP4F12, AADAC, GJB1, APOA5, ITIH4, MAOB, FTCD, HAO2, C4A, AGT, UGT1A9, SERPINA1, ABCG5, TMEM37, DPYS, SERPIND1, MAOA, SERPING1, RP4-608O15.3, SAA4, ACSM5, UGT2B7, ITIH1, SLC2A2, C2,
SDS, ALDH2, FGG, HSD17B6, ORM1, BHMT2, ALDH4A1, F10, SERPINA10, SERPINA4, RP5-966M1.6, SELENOP, C5, HNMT, HPD, APOC2, ALB, AMBP, BHMT, MBL2, LDHD, HYAL1, CPB2, TDO2, KHK,
ABCC6, MST1, APOC3, CYP8B1, CYP2C9, RBP4, SMLR1, UGT2B4, SLCO2B1, APOH, SERPINF2, C6, FMO3, ASL, C3, CP, C2orf72, ENTPD5, PON1, SLCO1B1, ADH1A, ADH1B, ANGPTL3, GC, CYP4F2
